microRNA set: MYC
Species: Homo sapiens
Database: miEAA, NPInter mature

microRNAs (43):
- hsa-miR-1193
- hsa-miR-1294
- hsa-miR-1304-5p
- hsa-miR-135a-5p
- hsa-miR-135b-3p
- hsa-miR-148a-3p
- hsa-miR-148b-3p
- hsa-miR-1827
- hsa-miR-186-3p
- hsa-miR-205-3p
- hsa-miR-2053
- hsa-miR-2116-3p
- hsa-miR-22-3p
- hsa-miR-30a-3p
- hsa-miR-30d-3p
- hsa-miR-30e-3p
- hsa-miR-3133
- hsa-miR-3148
- hsa-miR-3157-5p
- hsa-miR-3168
- hsa-miR-320b
- hsa-miR-323a-3p
- hsa-miR-331-3p
- hsa-miR-33b-3p
- hsa-miR-34a-3p
- hsa-miR-34b-3p
- hsa-miR-34c-3p
- hsa-miR-377-3p
- hsa-miR-4316
- hsa-miR-449a
- hsa-miR-449b-3p
- hsa-miR-449c-3p
- hsa-miR-486-3p
- hsa-miR-512-3p
- hsa-miR-513c-5p
- hsa-miR-514b-3p
- hsa-miR-586
- hsa-miR-622
- hsa-miR-650
- hsa-miR-664a-3p
- hsa-miR-744-3p
- hsa-miR-940
- hsa-miR-98-5p
